Organism: Homo sapiens
Source: NetPath, Enrichment Map gene sets

Genes (49):
SFRP1 TCF4 FZD4 YWHAB CTBP1 WNT1 PPP2CA BCL9 MAPK8 CDK6 NLK CSNK1A1 JUP TCF7L2 CCND1 NFATC2 MESD DIXDC1 FZD5 PIN1 SOX1 PI4K2A LRP5 KREMEN1 DAAM1
AXIN1 PAX2 PIP5K1B ARRB2 PRKCA ARHGEF4 PRKCB RAC1 FRZB RHOA JUN SMAD1 SETDB1 FZD7 WNT3 DKK1 FZD9 MAP3K7 FZD1 DVL3 LEF1 YES1 ROR1 GPC3

Pathway: Wnt
